Organism: Homo sapiens
Source: GenCC gene-disease validity submissions

Genes (1):
- L1CAM (L1 cell adhesion molecule): strong (x-linked, Genomics England PanelApp); strong (x-linked, Labcorp Genetics (formerly Invitae)) PMID:1870106 PMID:1979056; supportive (x-linked, Orphanet) PMID:20301657

Disease: X-linked complicated corpus callosum dysgenesis
Identifier: MONDO:0010569
